GO term: ribose-5-phosphate isomerase activity
Species: Candidozyma auris
Database: Gene Ontology annotations
Description: Catalysis of the reaction: aldehydo-D-ribose 5-phosphate = D-ribulose 5-phosphate.
Identifier: GO:0004751
Synonyms: 5-phosphoribose isomerase activity; D-ribose 5-phosphate isomerase activity; D-ribose-5-phosphate aldose-ketose-isomerase activity; D-ribose-5-phosphate ketol-isomerase activity; pentose phosphate isomerase (PPI); phosphopentoseisomerase activity
Parent terms: is a intramolecular oxidoreductase activity, interconverting aldoses and ketoses
Aspect: molecular function
Evidence codes: IEA electronic annotation

Genes annotated directly (1):
- CJI97_000188: enables, IEA
